# POLR2F

Organism: Homo sapiens
Source: miEAA, NPInter mature

microRNAs (11):
- hsa-miR-133b
- hsa-miR-1909-3p
- hsa-miR-30c-1-3p
- hsa-miR-30c-2-3p
- hsa-miR-378a-5p
- hsa-miR-423-3p
- hsa-miR-425-5p
- hsa-miR-487b-3p
- hsa-miR-489-3p
- hsa-miR-766-3p
- hsa-miR-940
